# PD182677

Organism: Homo sapiens
Source: Probes & Drugs

Targets (16):
- GABRA1 (gamma-aminobutyric acid type A receptor subunit alpha1): biochemical pActivity 7.68
- GABRA2 (gamma-aminobutyric acid type A receptor subunit alpha2): biochemical pActivity 7.68
- GABRA3 (gamma-aminobutyric acid type A receptor subunit alpha3): biochemical pActivity 7.68
- GABRA4 (gamma-aminobutyric acid type A receptor subunit alpha4): biochemical pActivity 7.68
- GABRA5 (gamma-aminobutyric acid type A receptor subunit alpha5): biochemical pActivity 7.68
- GABRA6 (gamma-aminobutyric acid type A receptor subunit alpha6): biochemical pActivity 7.68
- GABRB1 (gamma-aminobutyric acid type A receptor subunit beta1): biochemical pActivity 7.68
- GABRB2 (gamma-aminobutyric acid type A receptor subunit beta2): biochemical pActivity 7.68
- GABRB3 (gamma-aminobutyric acid type A receptor subunit beta3): biochemical pActivity 7.68
- GABRD (gamma-aminobutyric acid type A receptor subunit delta): biochemical pActivity 7.68
- GABRE (gamma-aminobutyric acid type A receptor subunit epsilon): biochemical pActivity 7.68
- GABRG1 (gamma-aminobutyric acid type A receptor subunit gamma1): biochemical pActivity 7.68
- GABRG2 (gamma-aminobutyric acid type A receptor subunit gamma2): biochemical pActivity 7.68
- GABRG3 (gamma-aminobutyric acid type A receptor subunit gamma3): biochemical pActivity 7.68
- GABRP (gamma-aminobutyric acid type A receptor subunit pi): biochemical pActivity 7.68
- GABRQ (gamma-aminobutyric acid type A receptor subunit theta): biochemical pActivity 7.68
